Organism: Sus scrofa
Source: Gene Ontology annotations
Aspect: molecular function
Evidence codes: IBA biological aspect of ancestor; IEA electronic annotation

Genes annotated directly (1):
- ALAD (aminolevulinate dehydratase): enables, IEA; IBA

GO term: porphobilinogen synthase activity
Catalysis of the reaction: 2 5-aminolevulinate = 2 H2O + H+ + porphobilinogen.
Identifier: GO:0004655
Synonyms: aminolevulinate dehydratase activity; delta-aminolevulinic acid dehydratase activity
Parent terms: is a hydro-lyase activity
